Organism: Rattus norvegicus
Source: Gene Ontology annotations
Aspect: molecular function
Evidence codes: ISO sequence orthology

Genes annotated directly (1):
- Ep300 (EP300 lysine acetyltransferase): enables, ISO

GO term: histone H1K75 acetyltransferase activity
Catalysis of the reaction: acetyl-CoA + histone H1 L-lysine (position 75) = CoA + histone H1 N6-acetyl-L-lysine (position 75).
Identifier: GO:0160263
Parent terms: is a histone H1 acetyltransferase activity
